Organism: Xenopus laevis
Source: Xenbase phenotype annotations

Genes whose perturbation gives this phenotype (4):
- bmpr1a.S (bone morphogenetic protein receptor type 1A S homeolog): mRNA injection PMID:26973133; mRNA injection PMID:12533793
- ctnnb1.L (catenin beta 1 L homeolog): mRNA injection PMID:17507400; mRNA injection PMID:16936074
- bmpr1a.L (bone morphogenetic protein receptor type 1A L homeolog): mRNA injection PMID:26973133; mRNA injection PMID:12533793
- ctnnb1.S (catenin beta 1 S homeolog): mRNA injection PMID:17507400; mRNA injection PMID:16936074

Phenotype: duplicated trunk
Any abnormal duplication of the trunk.
Identifier: XPO:0115821
Synonyms: abnormal duplication of trunk; abnormally duplicated trunk
